bosentan
Homo sapiens, Harmonizome dataset CTD Gene-Chemical Interactions

Link: http://ctdbase.org/detail.go?type=chem&acc=C086232
Set type: chemical
Association: gene-chemical associations by manual literature curation
Measurement: association by literature curation

Genes (13):
- ABCB11 (ATP binding cassette subfamily B member 11)
- BAX (BCL2 associated X, apoptosis regulator)
- COL1A2 (collagen type I alpha 2 chain)
- CXADR (CXADR cell adhesion molecule)
- EDN1 (endothelin 1)
- EDN3 (endothelin 3)
- EDNRA (endothelin receptor type A)
- EDNRB (endothelin receptor type B)
- FN1 (fibronectin 1)
- GATA4 (GATA binding protein 4)
- RELA (RELA proto-oncogene, NF-kB subunit)
- TGFB1 (transforming growth factor beta 1)
- TNF (tumor necrosis factor)
